# Lambdoid synostosis

Organism: Homo sapiens
Source: Enrichr library Rare Diseases AutoRIF ARCHS4 Predictions
Set type: genes associated with a disease
Resource: https://amp.pharm.mssm.edu/geneshot/

Genes (200):
A2M, FAM168B, PTMS, MYO1C, SH3PXD2B, KIRREL1, POR, TNS3, C4A, PAH, LRP1, NOMO2, TF, ATXN2L, SCARF2, DAG1, SDF4, ZBTB12, TMEM63B, PROC, LSS, DDR2, CTNND1, PDIA4, NAGLU,
MST1, TSPAN9, CNOT12, FN1, PLXNA1, SEPTIN9, LRP5, PXDN, VAV2, APP, NID1, CD81, COL27A1, LASP1, NECTIN2, SUPT6H, KDELR1, SURF4, ZC3H7B, EXT1, ARFGAP1, TTYH3, LAMP1, KDM5C, TAOK2,
TEAD2, RRBP1, KHSRP, SLC12A4, ITIH2, AJUBA, GPR107, SKI, MRC2, ACIN1, NCOR2, CHPF, EMILIN1, CHPF2, SCAF1, SLC4A2, LAMB2, GTF3C1, DAB2IP, GCN1, SDC2, C3, APOH, UPF1, PLOD1,
NUCB1, LMNB2, CARM1, ARHGEF11, CEMIP2, COL5A1, NACC1, BAG6, SH3PXD2A, COL16A1, PCOLCE, PTK7, DDB1, GANAB, STRN4, CYFIP1, CUL7, SREBF2, ADAMTS7, SMG5, COL4A5, ANKRD52, ATN1, FERMT2, BOK,
TM9SF4, ACTN4, NOMO1, MEGF8, TIMP2, ADGRA2, YAP1, NDST1, EVC, GLUD1, SH3BP4, MST1P2, ARHGEF40, F2, ATRN, ARHGEF17, TEAD1, PXDC1, PHRF1, HEG1, PTPRS, PTBP1, PBX2, INPPL1, CDC42BPB,
EFEMP2, CLIC4, LAMC1, PRKCSH, CTNNA1, FKBP10, SLC39A14, NOP9, NFATC4, CD276, CKAP4, SERPINF1, C1S, H6PD, PLCG1, SYDE1, HDLBP, WWC2, SEC61A1, PDGFRB, LAMB1, FSTL1, FBXL19, MOGS, TEAD3,
PRRC2B, ABL1, CDC42EP1, FGL1, P4HB, ITGB5, PLXNB2, SERPIND1, ASGR2, SNX33, CCAR2, AGT, EPHB4, AP3D1, VASN, SERPINH1, ATXN7L3, ITIH3, EPB41L2, GALNT2, TRAM2, AMBP, SERPINF2, ARHGAP35, SEMA4G,
COL5A2, ALB, NFE2L1, BCAR1, UBFD1, PC, CIC, TRIM28, TBC1D16, AKT1, SELENON, LZTS2, SLC39A7, RUSF1, ERF, C1R, COL18A1, FSCN1, MXRA8, DVL3, SORBS3, PRRC2A, AHSG, ALDH4A1, POFUT2
